Gene list: 15756011-Table3Down
Species: Homo sapiens
Database: Harmonizome dataset GeneSigDB Published Gene Signatures
Study: PMID:15756011
Link: http://genesigdb.org/genesigdb/signaturedetail.jsp?signatureId=15756011-Table3Down
Set type: PubMedID
Association: gene-PubMedID associations by PubMedID of publication reporting gene signature
Measurement: association by data aggregation

Genes (15):
ZDHHC7, XBP1, SLC25A29, NUP62, CDCA4, SRSF5, HJURP, TNFRSF12A, MRGBP, TAF7, UBL4A, PLK1, CENPA, CCNA2, DDX5
